Organism: Homo sapiens
Source: Harmonizome dataset GO Biological Process Annotations 2025
Set type: biological process
Association: gene-biological process associations from curated gene annotations
Measurement: association by literature curation

Genes (385):
AANAT, ABCB4, ABCC1, ABL2, ACOD1, ADAM9, ADCY6, ADRB2, AFG3L2, AGAP3, AGER, AHR, AKAP6, AKAP7, AKAP9, AMBP, ANKRD1, APP, AQP8, AQP9, ARHGEF2, ATL1, ATM, ATP1A3, ATP2B4,
AXL, B2M, BCL10, BPI, BRINP1, BRINP2, BRINP3, C1D, CACNA1A, CACNA2D1, CACNB1, CACTIN, CAMKK2, CARD16, CASP1, CASP4, CASP7, CASTOR1, CASTOR2, CAV1, CCDC62, CCL2, CCL27, CCL28, CCR5,
CD180, CD274, CD36, CD68, CD80, CD86, CDC73, CDK2, CDK5, CERS1, CFTR, CHMP5, CIB2, CREB1, CRHBP, CRTC1, CRTC2, CRTC3, CRYGD, CTR9, CTSG, CX3CR1, CXCL10, CXCL13, CXCL5,
CXCL6, CXCL8, CXCL9, CYP11A1, CYP11B1, CYP11B2, DAB2IP, DAPK1, DDX11, DEFA1, DEFA3, DEFA4, DEFA5, DEFA6, DEFB124, DEFB131A, DGKQ, DHX36, DMTN, DPEP1, DRD1, DRD5, EGFR, EGR1, EP300,
EPHA3, EPHA4, ERCC6L2, ESR1, ESR2, EZR, FCAR, FCGR2B, FER, FES, FFAR2, FFAR3, FOLR2, FOS, FOXO1, FPR2, FYN, FZD10, FZD4, FZD7, GBP2, GFI1, GIT1, GJA1, GNAS,
GNB1, GNG2, GPBAR1, GPER1, GPLD1, GPR37, GPR37L1, GPRIN1, GRIN2A, GRM5, GSK3B, GSTP1, GUCY1B1, H2AZ1, HCN1, HCN2, HCN3, HCN4, HMGB1, HMGB2, HSP90B1, HTRA2, ICAM1, IGF1, IGF1R,
IGFBP5, IL10, IL18, IL1A, IL1B, IL36A, IL36B, IL36G, IL36RN, IL37, IL38, IL6, INPP5K, INSIG1, IP6K2, IRF5, IRGM, IRS1, ITGA4, KAT5, KCNC2, KCNE1, KCNK4, KCNQ1, KLHL22,
LARS1, LBP, LCOR, LDOC1, LGMN, LILRB1, LILRB2, LPL, LRRK2, LTK, LY96, LYN, MAPK14, MAPK8, MAPK9, MAPT, MAT2A, MDM2, MEF2C, MEIOSIN, MIMS2, MINDY4, MMP3, MMP8, MMP9,
MPV17, MT3, MTOR, MTR, MYD88, MYOD1, MYOG, NCOA3, NDUFA13, NDUFA2, NFKB1, NFKBIB, NFKBIL1, NGFR, NLRP3, NLRP7, NOD1, NOD2, NR1D1, NR1H3, NR1H4, NR4A3, NRIP1, NTRK1, NUGGC,
OGG1, OR51E2, P2RX3, P2RX4, P2RX7, P2RY1, P2RY12, P2RY2, P2RY4, P2RY6, PABPN1, PAF1, PAX2, PDCD1LG2, PDCD4, PDE2A, PDE3A, PDE4B, PDE4D, PDGFB, PDGFRA, PDK2, PDK3, PDK4, PDXP,
PEX10, PEX12, PEX13, PEX14, PEX2, PEX5, PF4, PF4V1, PID1, PLAA, POTEF, POU4F1, POU4F2, PPAN-P2RY11, PPBP, PPM1E, PRDX3, PRDX5, PRKCD, PRKD1, PRKD2, PRMT1, PRNP, PSEN1, PTK2B,
PTK6, PTK7, PTPN22, PTPRK, PXDN, PYCARD, RAMP3, RAP1A, RAP1B, RAPGEF1, RAPGEF2, RAPGEF3, RARA, RELA, RET, RHOA, RIPK2, ROCK2, ROMO1, RORA, RORB, RORC, RPL23, RPS3, RPTOR,
RRAGD, RUVBL2, RYR3, SAMTOR, SBNO2, SELENOS, SERPINE1, SESN1, SESN2, SESN3, SFRP1, SHMT1, SHPK, SLC26A3, SLC26A6, SLC38A2, SLC5A5, SLC8A1, SLIT2, SNW1, SNX6, SOX9, SRC, SSH1, SSTR1,
SSTR2, STAMBPL1, STAP1, STRA8, SYK, TAF1, TBX1, TESC, TET1, TGM2, TICAM1, TIMELESS, TIRAP, TLR2, TLR4, TLR6, TMED7-TICAM2, TNFAIP3, TNFRSF1B, TNFSF4, TNIP1, TNIP2, TNIP3, TP53, TPM1,
TRAF6, TREM2, TRIM41, TRPV1, TSHR, TWF2, TYROBP, UBR1, UBR2, UCP1, UPF1, VCAM1, VCP, VIM, WNT10B, WNT11, WNT2, WNT3, WNT3A, WNT5A, WNT5B, WNT6, WNT7B, WNT8B, WNT9A,
WNT9B, WT1, XBP1, ZC3H12A, ZFAND1, ZFP36, ZFP36L1, ZNF16, ZNF35, ZNF703

Set: cellular response to oxygen-containing compound
Any process that results in a change in state or activity of a cell (in terms of movement, secretion, enzyme production, gene expression, etc.) as a result of an oxygen-containing compound stimulus. (Gene Ontology, GO_1901701)
Link: http://amigo.geneontology.org/amigo/term/GO:1901701
